Structure: epibranchial placode
Species: Danio rerio
Database: Alliance of Genome Resources curated wild-type expression
Description: Neurogenic placodes that generate neurons of the distal facial, glossopharyngeal and vagal ganglia, which convey sensation from the viscera, including pharyngeal endoderm structures, to the CNS.  The epibranchial placodes are positioned ventrally to the ear and dorsally to the posterior pharyngeal pouches.
Identifier: ZFA:0001294
Synonyms: epibranchial placodes
Parent terms: is a neurogenic placode; part of peripheral nervous system
Child terms with annotated genes: facial placode (4); glossopharyngeal placode (3); vagal placode 1 (4); vagal placode 2 (4); vagal placode 3 (4); vagal placode 4 (4)
Aspect: zebrafish anatomy

Genes expressed here (15):
- phox2bb (paired like homeobox 2Bb): (Hatching:Pec-fin, RNA in situ) PMID:15817223
- foxi1 (forkhead box i1): (Hatching:Long-pec, RNA in situ) PMID:16077092; (Pharyngula:Prim-25, RNA in situ) PMID:12736211; 2 more
- elavl3 (ELAV like RNA binding protein 3): (Larval:Day 4, RNA in situ) PMID:17008447; (Larval:Protruding-mouth, RNA in situ) PMID:17008447; 1 more
- hoxb4a (homeobox B4a): (Pharyngula:Prim-5, RNA in situ) PMID:18627100
- sox3 (SRY-box transcription factor 3): (Pharyngula:Prim-5, RNA in situ) PMID:17195184
- phox2a (paired like homeobox 2A): (Pharyngula:Prim-5, RNA in situ) PMID:18572157; (Hatching:Long-pec, RNA in situ) PMID:25044691
- hoxd4a (homeobox D4a): (Pharyngula:Prim-5, RNA in situ) PMID:18627100
- olfm1a (olfactomedin 1a): (Pharyngula:Prim-5, RNA in situ) PMID:17681890; (Pharyngula:Prim-15, RNA in situ) PMID:17681890; 1 more
- pax2a (paired box 2a): (Pharyngula:Prim-5, RNA in situ) PMID:17215310; (Pharyngula:Prim-5, RNA in situ) PMID:29355522; 1 more
- hoxa4a (homeobox A4a): (Pharyngula:Prim-5, RNA in situ) PMID:18627100
- neurog1 (neurogenin 1): (Pharyngula:Prim-5, RNA in situ) PMID:17195184
- etv4 (ETS variant transcription factor 4): (Pharyngula:Prim-5, RNA in situ) PMID:16077091
- olfm1b (olfactomedin 1b): (Hatching:Long-pec, RNA in situ) PMID:17681890; (Pharyngula:Prim-15, RNA in situ) PMID:17681890; 1 more
- bmper (BMP binding endothelial regulator): (Larval:Protruding-mouth, RNA in situ) PMID:16439480; (Hatching:Long-pec, RNA in situ) PMID:16439480
- fgfr1a (fibroblast growth factor receptor 1a): (Pharyngula:Prim-5, RNA in situ) PMID:16077091

Further genes annotated to more specific terms (3):
neurod1, cdh6, cdh10a
